Gene set: slc7a14
Species: Homo sapiens
Database: Harmonizome dataset GeneRIF Biological Term Annotations
Description: solute carrier family 7, member 14. This gene is predicted to encode a glycosylated, cationic amino acid transporter protein with 14 transmembrane domains. This gene is primarily expressed in skin fibroblasts, neural tissue, and primary endothelial cells and its protein is predicted to mediate lysosomal uptake of cationic amino acids. Mutations in this gene are associated with autosomal recessive retinitis pigmentosa. In mice, this gene is expressed in the photoreceptor layer of the retina where its expression increases over the course of retinal development and persists in the mature retina. [provided by RefSeq, Apr 2014] (NCBI Entrez Gene Database, 57709)
Set type: biological term
Association: gene-biological term associations from literature-supported statements describing functions of genes
Measurement: association by literature curation

Genes (2):
SLC7A14 SLC7A2
